Set: Endonuclease/exonuclease/phosphatase
Organism: Homo sapiens
Source: Harmonizome dataset InterPro Predicted Protein Domain Annotations
Set type: protein domain
Association: protein-protein domain associations by sequence similarity to domain signatures
Measurement: association by computational motif search
Link: https://www.ebi.ac.uk/interpro/entry/IPR005135

Genes (27):
- ANGEL1 (angel homolog 1)
- ANGEL2 (angel homolog 2)
- APEX1 (apurinic/apyrimidinic endodeoxyribonuclease 1)
- APEX2 (apurinic/apyrimidinic endodeoxyribonuclease 2)
- CNOT6 (CCR4-NOT transcription complex subunit 6)
- CNOT6L (CCR4-NOT transcription complex subunit 6 like)
- CWH43 (cell wall biogenesis 43 C-terminal homolog)
- DNASE1 (deoxyribonuclease 1)
- DNASE1L1 (deoxyribonuclease 1 like 1)
- DNASE1L2 (deoxyribonuclease 1 like 2)
- DNASE1L3 (deoxyribonuclease 1L3)
- EEPD1 (endonuclease/exonuclease/phosphatase family domain containing 1)
- INPP5A (inositol polyphosphate-5-phosphatase A)
- INPP5B (inositol polyphosphate-5-phosphatase B)
- INPP5D (inositol polyphosphate-5-phosphatase D)
- INPP5E (inositol polyphosphate-5-phosphatase E)
- INPP5J (inositol polyphosphate-5-phosphatase J)
- INPP5K (inositol polyphosphate-5-phosphatase K)
- INPPL1 (inositol polyphosphate phosphatase like 1)
- NOCT (nocturnin)
- OCRL (OCRL inositol polyphosphate-5-phosphatase)
- PDE12 (phosphodiesterase 12)
- SMPD2 (sphingomyelin phosphodiesterase 2)
- SMPD3 (sphingomyelin phosphodiesterase 3)
- SYNJ1 (synaptojanin 1)
- SYNJ2 (synaptojanin 2)
- TDP2 (tyrosyl-DNA phosphodiesterase 2)
